Disease: Immunodeficiency by defective expression of MHC class I
Species: Homo sapiens
Database: Orphanet rare diseases and associated genes
Description: A rare autosomal recessive primary immunodeficiency characterized by severe reduction in the cell surface expression of HLA class I molecules, typically resulting in childhood-onset of chronic bacterial infections of the respiratory tract evolving to widespread bronchiectasis and respiratory insufficiency. Sterile necrotizing granulomatous skin lesions mainly involving the extremities and the mid-face may be observed in some patients. Severe viral infections do not occur as part of the condition. Atypical variants without respiratory or cutaneous manifestations, as well as asymptomatic individuals have been reported.
Identifier: ORPHA:34592
Parent terms: is a Combined immunodeficiency with low CD8 and normal CD4; is a Combined immunodeficiency with low CD4 and normal CD8; is a Non-severe combined immunodeficiency

Associated genes (4):
- B2M (beta-2-microglobulin): disease-causing germline mutation(s) (loss of function), PMID:25702838
- TAP1 (transporter 1, ATP binding cassette subfamily B member): disease-causing germline mutation(s), PMID:10074494
- TAP2 (transporter 2, ATP binding cassette subfamily B member): disease-causing germline mutation(s), PMID:10560675
- TAPBP (TAP binding protein): disease-causing germline mutation(s), PMID:12149238
